Organism: Homo sapiens
Source: Harmonizome dataset GeneRIF Biological Term Annotations
Set type: biological term
Association: gene-biological term associations from literature-supported statements describing functions of genes
Measurement: association by literature curation

Genes (22):
ADAMTS13, CD55, CD59, CR1, CRP, EPO, FN3K, G6PC2, G6PD, HBA1, HBA2, HBB, HFE, HP, IL6, JAK2, MIR378A, MTOR, NCR1, NCR2, NCR3, SERPINE1

Gene list: haemoglobin
